# regulation of cellular component size

Organism: Xenopus tropicalis
Source: Gene Ontology annotations
Aspect: biological process
Evidence codes: IEA electronic annotation

A process that modulates the size of a cellular component.

Genes annotated directly (1):
- add1 (adducin 1): acts upstream of or within, IEA

Further genes annotated to more specific terms (104):
abitram, add2, add3, aqp11, aqp12a, aqp4, arhgap18, arhgap28, arhgap35, arhgap40, arhgap5, arpc5, arpc5l, asb2, atp13a2, avil, baiap2, baiap2l1, baiap2l2, brk1, capg, capza1, capza2, capzb, cdc42ep1,
cdc42ep2, cdc42ep3, cdc42ep4, cdc42ep5, clns1a, cotl1, cracd, cttn, cyfip1, cyfip2, cyria, cyrib, dbn1, dbnl, evl, fchsd1, fchsd2, flii, gsn, hax1, hcls1, hip1, hip1r, kank1, kank2,
kank3, kank4, kpna1, lamtor4, lamtor5, lmod1, lmod2, lmod3, LOC100485322, LOC100485792, LOC100487834, LOC100496020, LOC101734770, LOC733735, lrrc8e, mtor, mtpn, myo3a, myo3b, naa80, nck1, nck2, pfn1, pfn2, plekhg2,
plekhh2, plxna4, prr16, scin, sptb, sptbn1, sptbn2, sptbn4, ssh1, ssh2, ssh3, svil, tmod1, tmod2, tmod3, tmod4, twf1, twf2, ulk1, ulk2, vasp, vil1, vill, wnk3, XB5822256,
XB5900382, XB5901009, XB5993457, zfyve27

Identifier: GO:0032535
Parent terms: is a cellular component organization; is a regulation of anatomical structure size
Child terms with annotated genes: regulation of cell size (22); regulation of autophagosome size (1); regulation of actin filament length (85)
